# ZNF705A (zinc finger protein 705A)

Organism: Homo sapiens
Source: ChEA3 tissue library, colon
Content: genes co-expressed with the factor in samples of this tissue

Co-expressed genes (300):
MRPL35P3, CTC-295J13.3, MOXD2P, SPINK7, RP11-157L3.6, PPP1R2P1, DEFB131A, RP11-382B18.5, ENPP7P3, GIMD1, DEFB109D, RP11-481L19.3, RP11-84A14.6, DEFB109B, HMGN2P47, RFPL1, RP11-403I13.4, CTD-2207L17.1, RP11-369J21.13, RP3-511B24.5, RP11-508N22.9, CTXN2, ENPP7P7, RP1-172N19.1, AC005779.2,
RP11-885B4.2, RP11-403I13.9, GPR79P, IFITM4P, GLUD1P6, TRGV1, RP11-481L19.2, RP11-303G3.6, AC131097.4, RP11-15B24.3, CTD-2313N18.7, DASS-23B5.1, RP11-262H14.11, OR5BK1P, PFN1P3, AP002884.2, AC016582.2, AC130709.1, PGBD4P3, HMGN2P35, XX-FW81066F1.2, RPSAP41, PDZK1P1, SPDYE18, AC007228.8,
NBPF5P, HMGN2P38, AC144568.4, RP13-210D15.4, AC090958.5, RP11-100G15.12, OR2A1, OR52H2P, FAM25G, ANTXRLP1, RP3-465N24.5, FAM25BP, CLDN34, AP005242.1, AC025263.3, RP11-690I21.3, BMS1P7, RP11-433C9.3, AC004381.8, RP11-141C7.5, RPL13P6, RP13-210D15.9, CEACAM20, CTD-2547E10.6, RP11-119D9.4,
PRSS51, HSFY2, PFN1P6, ENPP7P4, RP11-23J9.7, SULT1A3, C5orf67, NUP210P3, RP11-206L10.8, OR8T1P, PARP4P3, PFN1P4, BMS1P3, RP11-74M13.5, RP11-1221G12.2, RP11-266K4.1, HCG22, RP11-204M4.2, HMGB1P35, DEFB109A, TTC36, FAM25A, MGAM2, ENPP7P1, SERTM2,
PTP4A1P6, ZNF839P1, RP4-614O4.11, GRIFIN, RP11-12A20.11, KCNK4, AC009120.3, RP11-553K23.2, OR5AH1P, TDH, CPLX3, AC213203.1, ENPP7P2, AC007283.4, CYP4A26P, AC010642.2, FAM238A, AC114737.3, RP11-343C2.7, MED28P7, RP11-23J9.6, RP11-404P21.9, RP5-937E21.8, ACOT6, RP11-343C2.9,
UOX, RP11-214K3.25, RP11-403P17.5, BP-2171C21.2, ST3GAL1P1, ABCB1, ERLEC1P1, GOLGA8M, STRIP1, KIF28P, RAB40AL, RP11-402G3.5, RP11-727A23.8, RP11-64D22.5, CCDC179, ULK4P2, RP11-50E11.2, CR848007.2, AC018804.6, OR52V1P, PFN1P10, VPS11, RP11-586K12.13, PZP2P, MRPS6P2,
RP11-192I24.1, CTC-250P20.2, OR6E1P, ETDB, RP11-474N8.9, RPS21P4, AC073135.8, CICP6, RP11-98L12.2, HMGN2P27, UBE2Q2P11, IMPA1P1, CSPG4P13, GABARAPL3, PPP1R2P2, CEP164P1, SMURF2P1, PFN1P8, RBMY2EP, KRT73, AC010547.9, RP11-100G15.10, CD99P1, KRT89P, RP11-113C12.4,
BMS1P2, CLEC20A, NKX2-2, LMAN1L, SLC6A21P, SIGLEC22P, BMS1P4, RP11-69H7.2, RP11-440I14.4, RP13-33H18.1, RP11-402G3.3, NIPA2P1, AC055876.1, ZNF883, RP11-392E22.5, NUPR2, GPR61, TRIM26BP, RP11-106M3.2, GLUD1P2, KRTAP5-2, CDRT15, RP11-96C23.11, RAB28P5, PTCHD3P1,
GS1-124K5.8, UBE2L2, CH17-478G19.2, RP4-777O23.3, ADAM20P1, CCDC192, YTHDF3, RP11-330M2.4, RP11-1223D19.1, PGA5, RP11-248C1.3, RP11-505K9.4, AL450992.6, ANKRD18CP, RP11-55J15.2, GJA9, RP11-340E6.1, HNRNPA1P62, TMED11P, CTC-459F4.6, RP11-495P10.10, SCAMP1, PLGLA, ZFP92, MT1CP,
RP11-741G21.1, OR14A2, AF011889.5, RP11-123K3.4, CSPG4P5, AC007875.2, CCL27, RP11-6B6.3, RP11-231C14.6, AC023908.1, ANOS2P, AC092835.2, RP11-551L14.8, AC000095.12, CALR4P, FAM187B2P, SNX18P26, RP5-875O13.6, RP11-894J14.5, SPTLC1P1, RP11-58C22.1, ACR, NUS1P2, ATE1OSP, AC073464.7,
ALX3, OR7E13P, TRIM17, TEX21P, RP11-141C7.2, RPL23AP34, LILRP2, FAM90A2P, ARSLP1, DCST1, LGALS9DP, TRAJ53, RP4-533D7.3, HCG27, SLC25A24P1, RNF126P1, SEC16B, GS1-259H13.13, ALG1L2, RP11-77K12.5, MIPEPP3, RP11-12A20.13, COX7BP2, RPL7P42, RP1-302G2.5,
LINC00674, FBP2, AKAP17BP, RP11-697N18.3, FAM91A3P, FAM27D1, U82670.9, RP11-295P9.13, RP11-353N4.5, ZCCHC18, HMGB3P20, CTD-2285G11.1, TPBGL, LDC1P, AC007272.3, SMIM10L2B, BP-2189O9.2, RP11-755J8.1, AL078584.1, ZNF512, ZNF705EP, RBMY2TP, FAM86HP, NPPA, RP11-572F4.1
